Leukemia biphenotypic acute
Homo sapiens, miEAA, MNDR precursor

microRNAs (417):
hsa-mir-200b, hsa-mir-572, hsa-mir-583, hsa-mir-1207, hsa-mir-378c, hsa-mir-98, hsa-mir-382, hsa-mir-216a, hsa-mir-601, hsa-mir-602, hsa-mir-625, hsa-mir-20b, hsa-mir-517a, hsa-mir-365b, hsa-mir-410, hsa-mir-431, hsa-mir-499b, hsa-mir-655, hsa-mir-548b, hsa-mir-500b, hsa-mir-136, hsa-mir-383, hsa-mir-361, hsa-mir-595, hsa-mir-199b,
hsa-mir-617, hsa-mir-224, hsa-mir-642a, hsa-mir-1266, hsa-mir-331, hsa-mir-518c, hsa-mir-3148, hsa-mir-1299, hsa-mir-155, hsa-mir-519d, hsa-mir-561, hsa-mir-451b, hsa-mir-1909, hsa-mir-197, hsa-mir-638, hsa-mir-624, hsa-mir-191, hsa-mir-487a, hsa-mir-605, hsa-mir-378h, hsa-mir-370, hsa-mir-517c, hsa-mir-520d, hsa-mir-671, hsa-mir-185,
hsa-mir-134, hsa-mir-633, hsa-mir-511, hsa-mir-106a, hsa-mir-208a, hsa-mir-1245b, hsa-mir-935, hsa-mir-151b, hsa-mir-202, hsa-mir-384, hsa-mir-523, hsa-mir-346, hsa-mir-658, hsa-let-7d, hsa-mir-650, hsa-mir-766, hsa-mir-502, hsa-mir-222, hsa-mir-574, hsa-mir-99b, hsa-mir-1305, hsa-mir-4257, hsa-mir-302c, hsa-mir-652, hsa-mir-337,
hsa-mir-126, hsa-mir-519c, hsa-mir-590, hsa-mir-34c, hsa-mir-21, hsa-mir-874, hsa-mir-1915, hsa-mir-301a, hsa-mir-492, hsa-mir-216b, hsa-mir-181c, hsa-mir-320e, hsa-mir-1247, hsa-mir-139, hsa-mir-432, hsa-mir-371a, hsa-mir-148a, hsa-mir-182, hsa-mir-25, hsa-mir-3940, hsa-mir-1323, hsa-mir-23a, hsa-mir-184, hsa-mir-3163, hsa-mir-637,
hsa-mir-1271, hsa-mir-375, hsa-mir-520h, hsa-mir-107, hsa-mir-10a, hsa-mir-1471, hsa-mir-378b, hsa-mir-433, hsa-let-7i, hsa-mir-450b, hsa-mir-31, hsa-mir-520f, hsa-mir-1236, hsa-mir-524, hsa-mir-369, hsa-mir-206, hsa-mir-204, hsa-mir-1183, hsa-mir-190a, hsa-mir-4306, hsa-mir-127, hsa-mir-335, hsa-mir-411, hsa-mir-1249, hsa-let-7b,
hsa-mir-569, hsa-mir-513b, hsa-mir-551a, hsa-mir-545, hsa-mir-195, hsa-mir-1181, hsa-mir-378i, hsa-mir-619, hsa-mir-557, hsa-mir-527, hsa-mir-1287, hsa-mir-542, hsa-mir-99a, hsa-mir-330, hsa-mir-621, hsa-mir-449b, hsa-mir-544b, hsa-mir-485, hsa-mir-137, hsa-mir-10b, hsa-mir-526b, hsa-mir-299, hsa-mir-100, hsa-mir-181a-2, hsa-mir-1229,
hsa-mir-365a, hsa-mir-1224, hsa-mir-135b, hsa-mir-520g, hsa-let-7g, hsa-mir-539, hsa-mir-28, hsa-mir-144, hsa-mir-708, hsa-mir-518e, hsa-mir-1260a, hsa-mir-2355, hsa-mir-593, hsa-mir-627, hsa-mir-767, hsa-mir-662, hsa-mir-449c, hsa-mir-193b, hsa-mir-493, hsa-mir-760, hsa-mir-3151, hsa-mir-27b, hsa-mir-503, hsa-mir-1469, hsa-mir-362,
hsa-mir-378f, hsa-mir-145, hsa-mir-200a, hsa-mir-577, hsa-mir-96, hsa-mir-149, hsa-mir-610, hsa-mir-186, hsa-mir-133b, hsa-mir-628, hsa-mir-611, hsa-mir-508, hsa-mir-448, hsa-mir-130a, hsa-mir-3186, hsa-mir-142, hsa-mir-612, hsa-mir-23b, hsa-mir-1227, hsa-mir-548c, hsa-mir-378a, hsa-mir-211, hsa-mir-374a, hsa-mir-325, hsa-mir-944,
hsa-let-7c, hsa-mir-1303, hsa-mir-663b, hsa-mir-506, hsa-mir-451a, hsa-mir-27a, hsa-mir-32, hsa-mir-122, hsa-mir-646, hsa-mir-873, hsa-mir-1256, hsa-mir-520a, hsa-mir-599, hsa-mir-498, hsa-mir-205, hsa-mir-600, hsa-mir-92b, hsa-mir-494, hsa-mir-520c, hsa-mir-30e, hsa-mir-657, hsa-mir-424, hsa-mir-192, hsa-mir-659, hsa-mir-34a,
hsa-mir-504, hsa-mir-300, hsa-mir-544a, hsa-mir-324, hsa-mir-629, hsa-mir-95, hsa-mir-340, hsa-mir-425, hsa-mir-552, hsa-mir-519e, hsa-mir-522, hsa-mir-938, hsa-mir-663a, hsa-mir-200c, hsa-mir-603, hsa-mir-630, hsa-mir-17, hsa-mir-188, hsa-mir-483, hsa-mir-125a, hsa-mir-942, hsa-mir-922, hsa-mir-147a, hsa-mir-675, hsa-mir-363,
hsa-mir-301b, hsa-mir-372, hsa-mir-1258, hsa-mir-499a, hsa-mir-1275, hsa-mir-141, hsa-mir-151a, hsa-mir-421, hsa-mir-491, hsa-mir-500a, hsa-mir-33b, hsa-mir-190b, hsa-mir-636, hsa-mir-323a, hsa-mir-345, hsa-mir-320a, hsa-mir-765, hsa-mir-632, hsa-mir-640, hsa-mir-217, hsa-mir-423, hsa-mir-758, hsa-mir-520b, hsa-mir-214, hsa-mir-198,
hsa-mir-381, hsa-mir-19a, hsa-mir-614, hsa-mir-507, hsa-mir-487b, hsa-mir-452, hsa-mir-596, hsa-mir-582, hsa-mir-933, hsa-mir-1301, hsa-mir-519b, hsa-mir-1179, hsa-mir-570, hsa-mir-422a, hsa-mir-18a, hsa-mir-26b, hsa-mir-379, hsa-mir-490, hsa-mir-1246, hsa-mir-208b, hsa-mir-518f, hsa-mir-564, hsa-mir-575, hsa-mir-532, hsa-mir-495,
hsa-mir-93, hsa-mir-302e, hsa-mir-296, hsa-mir-449a, hsa-mir-326, hsa-mir-130b, hsa-mir-661, hsa-mir-143, hsa-mir-615, hsa-mir-1273c, hsa-mir-654, hsa-mir-150, hsa-mir-642b, hsa-mir-378g, hsa-mir-323b, hsa-mir-106b, hsa-mir-210, hsa-mir-196b, hsa-mir-641, hsa-mir-183, hsa-mir-505, hsa-mir-711, hsa-mir-668, hsa-mir-373, hsa-mir-1293,
hsa-mir-489, hsa-mir-212, hsa-mir-513c, hsa-mir-660, hsa-mir-591, hsa-mir-298, hsa-mir-718, hsa-mir-125b-1, hsa-mir-367, hsa-mir-376b, hsa-mir-1234, hsa-mir-567, hsa-mir-598, hsa-mir-302a, hsa-mir-589, hsa-mir-339, hsa-mir-342, hsa-mir-328, hsa-mir-488, hsa-mir-18b, hsa-mir-409, hsa-mir-378e, hsa-mir-374b, hsa-mir-140, hsa-mir-769,
hsa-mir-376c, hsa-mir-15a, hsa-mir-429, hsa-mir-30b, hsa-mir-571, hsa-mir-1286, hsa-mir-647, hsa-mir-154, hsa-mir-30d, hsa-mir-1290, hsa-mir-1297, hsa-mir-455, hsa-mir-152, hsa-mir-484, hsa-mir-744, hsa-mir-635, hsa-mir-1322, hsa-mir-377, hsa-mir-221, hsa-mir-147b, hsa-mir-223, hsa-mir-302f, hsa-mir-497, hsa-mir-510, hsa-mir-1245a,
hsa-mir-302b, hsa-mir-648, hsa-mir-30a, hsa-mir-885, hsa-mir-2110, hsa-let-7e, hsa-mir-338, hsa-mir-622, hsa-mir-146a, hsa-mir-1231, hsa-mir-193a, hsa-mir-15b, hsa-mir-1228, hsa-mir-1296, hsa-mir-215, hsa-mir-29c, hsa-mir-302d, hsa-mir-1827, hsa-mir-148b, hsa-mir-520e, hsa-mir-146b, hsa-mir-616, hsa-mir-181d, hsa-mir-584, hsa-mir-297,
hsa-mir-454, hsa-mir-132, hsa-mir-1180, hsa-mir-501, hsa-mir-525, hsa-mir-22, hsa-mir-592, hsa-mir-20a, hsa-mir-29a, hsa-mir-34b, hsa-mir-33a, hsa-mir-608, hsa-mir-187, hsa-mir-1202, hsa-mir-518b, hsa-mir-3196, hsa-mir-2861
